GO term: maltose transport complex
Species: Escherichia coli K-12
Database: Gene Ontology annotations
Description: Protein complex facilitating ATP-dependent maltose transport through inner cell membrane (periplasm to cytoplasm) in Gram-negative bacteria. In E. coli the system is composed of a periplasmic maltose-binding protein (MBP), two integral membrane proteins, MalF and MalG, and two copies of the cytoplasmic ATP-binding cassette MalK.
Identifier: GO:1990060
Synonyms: maltose ABC transporter complex; maltose ATP-binding cassette transporter complex
Parent terms: is a ATP-binding cassette (ABC) transporter complex
Aspect: cellular component
Evidence codes: IBA biological aspect of ancestor; IDA direct assay; IPI physical interaction

Genes annotated directly (4):
- malF (maltose ABC transporter membrane subunit MalF): part of, IDA PMID:18033289; IPI PMID:18033289; IDA PMID:2026607; IBA
- malG (maltose ABC transporter membrane subunit MalG): part of, IDA PMID:18033289; IPI PMID:18033289; IDA PMID:2026607
- malK (maltose ABC transporter ATP binding subunit): part of, IDA PMID:18033289; IPI PMID:18033289; IDA PMID:2026607; IBA
- malE (maltose ABC transporter periplasmic binding protein): part of, IPI PMID:18033289
